Organism: Candida albicans SC5314
Source: Gene Ontology annotations
Aspect: molecular function
Evidence codes: IBA biological aspect of ancestor

Genes annotated directly (1):
- CAALFM_C108860CA (phosphatidylinositol-3-phosphatase): enables, IBA

GO term: phosphatidylinositol-3-phosphate phosphatase activity
Catalysis of the reaction: 1-phosphatidyl-1D-myo-inositol 3-phosphate + H2O = 1-phosphatidyl-1D-myo-inositol + phosphate.
Identifier: GO:0004438
Synonyms: phosphatidylinositol-3-phosphatase activity
Parent terms: is a phosphatidylinositol monophosphate phosphatase activity
